# pigmented paravenous chorioretinal atrophy

Organism: Danio rerio
Source: Alliance of Genome Resources disease annotations
Evidence codes: IEA electronic annotation

An eye disease characterized by the presence of bone corpuscle pigmentation in a paravenous distribution in the ocular fundus that has material basis in heterozygous mutation in the CRB1 gene on chromosome 1q31.3.

Associated genes (1):
- crb1 (crumbs cell polarity complex component 1): implicated via orthology, IEA based on CRB1 (Hsa)

Identifier: DOID:0111541
Synonyms: PIGMENTED PARAVENOUS RETINOCHOROIDAL ATROPHY; PPCRA; PPRCA
Parent terms: is a autosomal dominant disease; is a retinal degeneration; is a Hereditary Eye Diseases
